Cell type: Myeloid derived suppressor cell (MDSC), Lung, Undefined
Species: Mus musculus
Database: CellMarker 2.0
Cell Ontology: CL:0000889
Papers: RNA m6A methylation orchestrates cancer growth and metastasis via macrophage reprogramming. Nature communications 2021 (PMID 33654093)
Tissue: Lung
Condition: Undefined

Marker genes (2):
- Gsr (glutathione reductase): reported as Gr1; experiment (PMID 33654093)
- Itgam (integrin alpha M): experiment (PMID 33654093)
